# late endosome to lysosome transport

Organism: Danio rerio
Source: Gene Ontology annotations
Aspect: biological process
Evidence codes: IBA biological aspect of ancestor; ISS sequence or structural similarity

The directed movement of substances from late endosome to lysosome.

Genes annotated directly (4):
- arl8a (ARF like GTPase 8A): involved in, IBA
- arl8ba (ARF like GTPase 8Ba): involved in, ISS; IBA
- arl8bb (ARF like GTPase 8Bb): involved in, IBA
- snapin (SNAP associated protein): involved in, IBA

Identifier: GO:1902774
Parent terms: is a lysosomal transport
